Organism: Xenopus tropicalis
Source: Gene Ontology annotations
Aspect: molecular function
Evidence codes: IBA biological aspect of ancestor; IEA electronic annotation

Genes annotated directly (6):
- slc12a9 (solute carrier family 12, member 9): enables, IBA
- LOC100498108 (solute carrier family 12 member 9): enables, IBA
- slc12a5 (solute carrier family 12 member 5): enables, IEA
- slc12a4: enables, IEA; IBA
- slc12a6 (solute carrier family 12 member 6): enables, IEA; IBA
- slc12a8 (solute carrier family 12, member 8): enables, IBA

Further genes annotated to more specific terms (4):
slc12a2 slc12a3l slc12a3 slc12a1

GO term: potassium:chloride symporter activity
Enables the transfer of a solute or solutes from one side of a membrane to the other according to the reaction: K+(out) + Cl-(out) = K+(in) + Cl-(in).
Identifier: GO:0015379
Parent terms: is a potassium ion transmembrane transporter activity; is a chloride:monoatomic cation symporter activity
Child terms with annotated genes: sodium:potassium:chloride symporter activity (4)
